# Aplasia of the 4th metacarpal

Organism: Homo sapiens
Source: Human Phenotype Ontology gene annotations

Absence of the fourth long bone of the hand.

Genes with this phenotype in their diseases (2):
- TBX3 (T-box transcription factor 3): ulnar-mammary syndrome (OMIM:181450, 1/3)
- GLI3 (GLI family zinc finger 3): Isolated tibial hemimelia (ORPHA:93322, occasional)

Identifier: HP:0010043
Synonyms: Absent 4th long bone of hand
Parent terms: is a Aplasia/Hypoplasia of the 4th metacarpal; is a Aplasia of metacarpal bones
